Organism: Homo sapiens
Source: Enrichr library Jensen DISEASES
Set type: genes associated with a disease
Resource: http://diseases.jensenlab.org/

Genes (12):
- BABAM2-AS1 (BABAM2 antisense RNA 1)
- ETV2 (ETS variant transcription factor 2)
- FXYD2 (FXYD domain containing ion transport regulator 2)
- IQCJ-SCHIP1 (IQCJ-SCHIP1 readthrough)
- LINC00336 (long independently transcribed non-coding RNA 336)
- LINC00882 (long independently transcribed non-coding RNA 882)
- PROM2 (prominin 2)
- SCHIP1 (schwannomin interacting protein 1)
- SNHG7 (small nucleolar RNA host gene 7)
- SYNGR3 (synaptogyrin 3)
- TMC5 (transmembrane channel like 5)
- TMEM51-AS1 (TMEM51 antisense RNA 1)

Set: Chromophobe adenocarcinoma
